Disease: Schindler disease type 1
Species: Rattus norvegicus
Database: Rat Genome Database disease ontology annotations
Description: A Schindler disease characterized by infantile onset of neuroaxonal dystrophy that has material basis in homozygous or compound heterozygous mutation in the NAGA gene on chromosome 22q13.2.
Identifier: DOID:0112318
Synonyms: Alpha-Galactosidase B Deficiency; Alpha-Galnac Deficiency, Schindler Type; Alpha-N-acetylgalactosaminidase deficiency, type 1; Alpha-N-Acetylgalactosaminidase Deficiency, Type I; Angiokeratoma Corporis Diffusum-Glycopeptiduria; Galb Deficiency
Parent terms: is a Schindler disease; is a neuroaxonal dystrophy
Evidence codes: ISO sequence orthology

Genes annotated directly (1):
- Naga (alpha-N-acetylgalactosaminidase): ISO from OMIM; ISO from ClinVar PMID:11251574; ISO from CTD PMID:19683538
